# Ehlers-Danlos syndrome periodontal type 1

Organism: Xenopus laevis
Source: Alliance of Genome Resources disease annotations
Evidence codes: IEA electronic annotation

An Ehlers-Danlos syndrome that is characterized by an Ehlers-Danlos syndrome phenotype combined with severe periodontal inflammation and that has material basis in heterozygous mutation in the C1R gene on chromosome 12p13.

Associated genes (1):
- c1r.L (complement C1r L homeolog): implicated via orthology, IEA based on C1R (Hsa)

Identifier: DOID:0080986
Synonyms: C1R-RELATED CONDITION; EDS8; EDSPD1; EDS VIII; Ehlers-Danlos Syndrome, Periodontitis Type; Ehlers-Danlos Syndrome, Periodontosis Type
Parent terms: is a autosomal dominant disease; is a Ehlers-Danlos syndrome; is a periodontitis
